lymphoproliferative syndrome 1
Homo sapiens, Rat Genome Database disease ontology annotations

A lymphoproliferative syndrome characterized by autosomal recessive inheritance, early childhood onset of Epstein-Barr virus-associated immune dysregulation typically manifesting as lymphoma, lymphomatoid granulomatosis, hemophagocytic lymphohistiocytosis, Hodgkin disease, and-or hypogammaglobulinemia and that has material basis in homozygous mutation in the ITK gene on chromosome 5q32.

Identifier: DOID:0060707
Synonyms: EBV-associated lymphoproliferative syndrome, autosomal 1; ITK-RELATED DISORDER; LPFS1
Parent terms: is a autosomal recessive disease; is a lymphoproliferative syndrome
Evidence codes: EXP inferred from experiment; IAGP association of genotype and phenotype

Genes annotated directly (1):
- ITK (IL2 inducible T cell kinase): EXP from CTD; IAGP from ClinVar; IAGP from OMIM; 10 more
